Organism: Homo sapiens
Source: Enrichr library Elsevier Pathway Collection
Set type: genes taking part in a curated pathway
Resource: http://www.transgene.ru/disease-pathways/

Genes (17):
CDH23, LHFPL5, MYO15A, MYO7A, ESPN, CIB2, MYO6, USH2A, MYO1C, PCDH15, USH1G, USH1C, PTPRQ, WHRN, MYO3A, EPS8, ADGRV1

Gene set: Cochlear Hair Cell Stereocilia Proteins Mutations (Age-Related)
